Organism: Mus musculus
Source: Mouse Genome Informatics, Mammalian Phenotype annotations of single-gene genotypes

Genes whose perturbation gives this phenotype (16):
- Asap1 (ArfGAP with SH3 domain, ankyrin repeat and PH domain1): Asap1<Gt(RRS873)Byg>/Asap1<Gt(RRS873)Byg> PMID:31246957
- Cant1 (calcium activated nucleotidase 1): Cant1<tm1.2Aros>/Cant1<tm1.2Aros> PMID:30439444
- Col12a1 (collagen, type XII, alpha 1): Col12a1<tm1Debi>/Col12a1<tm1Debi> PMID:21670218
- Col1a1 (collagen, type I, alpha 1): Col1a1<Aga2>/Col1a1<+> PMID:18248096
- Egr2 (early growth response 2): Egr2<tm1Pch>/Egr2<tm1Pch> PMID:8565822
- Igfals (insulin-like growth factor binding protein, acid labile subunit): Igfals<tm1Yrb>/Igfals<tm1Yrb> PMID:12235108
- Il6st (interleukin 6 signal transducer): Il6st<tm1Ard>/Il6st<tm1Ard> PMID:14755335
- Irak3 (interleukin-1 receptor-associated kinase 3): Irak3<tm1Flv>/Irak3<tm1Flv> PMID:15809356
- Itln1 (intelectin 1 (galactofuranose binding)): Itln1<em1Cya>/Itln1<em1Cya> PMID:29619269
- Lrp5 (low density lipoprotein receptor-related protein 5): Lrp5<tm1Jsak>/Lrp5<tm1Jsak> PMID:12509515
- M14104Asr: M14104Asr/M14104Asr<+> PMID:18063435
- Notch2 (notch 2): Notch2<tm1.1Hhtg>/Notch2<+> PMID:28856714
- P2rx7 (purinergic receptor P2X, ligand-gated ion channel, 7): P2rx7<tm1Gab>/P2rx7<tm1Gab> PMID:14761980
- Phex (phosphate regulating endopeptidase homolog, X-linked): Phex<m1Jrt>/Y PMID:22573557
- Ptpn2 (protein tyrosine phosphatase, non-receptor type 2): Ptpn2<tm1Mtr>/Ptpn2<tm1Mtr> PMID:22590589
- Runx3 (runt related transcription factor 3): Runx3<tm1Yg>/Runx3<tm1Yg> PMID:25605327

Phenotype: decreased diameter of femur
reduced width of the cross-sectional distance that extends from one lateral edge of the femur, through its center and to the opposite lateral edge
Identifier: MP:0008152
Synonyms: decreased outer diameter of femur; decreased periosteal diameter of femur; reduced diameter of femur; reduced outer diameter of femur; reduced periosteal diameter of femur; thin femur
Parent terms: is a abnormal femur morphology; is a decreased diameter of long bones
